GO term: calcitonin family receptor signaling pathway
Species: Macaca mulatta
Database: Gene Ontology annotations
Description: A G protein-coupled receptor signaling pathway initiated by an extracellular member of the calcitonin family (e.g. adrenomedullin, adrenomedullin 2 (intermedin), amylin, calcitonin and calcitonin gene-related peptides (CGRPs)) binding to its receptor on the surface of a target cell, and ending with the regulation of a downstream cellular process.
Identifier: GO:0097646
Synonyms: calcitonin family receptor signalling pathway
Parent terms: is a G protein-coupled receptor signaling pathway
Child terms with annotated genes: amylin receptor signaling pathway (6); calcitonin gene-related peptide receptor signaling pathway (4); adrenomedullin receptor signaling pathway (6)
Aspect: biological process
Evidence codes: IEA electronic annotation

Genes annotated directly: involved in, IEA (5):
CALCB, CALCA, ADM, CALCR, IAPP

Further genes annotated to more specific terms (7):
ADM2, ADM5, CALCRL, RAMP1, RAMP2, RAMP3, SCN11A
